Phenotype: abolished protein localization to nucleus during glucose starvation
Species: Schizosaccharomyces pombe
Database: PomBase single-locus phenotype annotations
Description: A cell phenotype in which the localization of a protein to the nucleus is abolished when the cell is subject to glucose starvation.
Identifier: FYPO:0004463
Synonyms: abolished protein localisation to nucleus during glucose starvation; abolished protein localization to nucleus during glucose depletion; abolished protein localization to nucleus during glucose deprivation; protein localization to nucleus abolished during glucose starvation
Parent terms: is a abolished protein localization to nucleus

Genes whose perturbation gives this phenotype (1):
- ssp1 (calcium/calmodulin-dependent (CaMKK) protein kinase Ssp1): ssp1delta (deletion, microscopy) PMID:22375066
